TWIST2 (twist family bHLH transcription factor 2)
Homo sapiens, ChEA3 tissue library, ovary

Content: genes co-expressed with the factor in samples of this tissue

Co-expressed genes (300):
CLMB, NKX2-8, PITX1, BATF3, KRTAP2-3, BAX, CDC42EP2, NOC4L, AP2S1, ATAD3A, TEAD4, WNT5B, B4GALT2, CDCA4, DOHH, ALYREF, WDR18, MRPS2, C11orf68, PERM1, VSTM1, SLX9, VIM, NUDC, IFRD2,
CDC37, NTSR1, PYY2, PHF19, DAZAP1, MT2A, UBALD2, CLTB, TMEM171, POLR2E, PROSER2, TSPO, TSR3, TMEM158, CDC20, G0S2, OXCT2, CTDNEP1, TUBA1C, CAVIN3, LRRC20, PPP1R14B, HOMER3, SMTN, NCLN,
CISD3, NRGN, SNAPC2, CCDC137, CAVIN1, RP11-573D15.1, SAC3D1, COTL1, FOSL1, MED19, EMP3, HROB, RP11-466G12.2, MARCHF4, SF3A2, SWI5, OVCA2, PKN3, GAPDH, CENPM, SNRPA, THOP1, GADD45GIP1, RPSAP22, GNA15,
PARVB, TMEM109, AGPAT2, ENTR1, RNF126, PKMYT1, FDX2, SRM, GRWD1, ZNF668, ORAI1, SGTA, PINX1, KRT33B, TIE1, H2AX, PSMD2, FJX1, URM1, EMC6, UBE2S, DTYMK, HRAS, ENG, RRS1,
SSNA1, FOXL1, WRAP53, FXN, CDH4, ZMYND19, TIMM13, ZNF787, MRTO4, S100A16, PLK1, BOP1, RRP7A, SENP3-EIF4A1, MRPL37, PDF, DNLZ, CDT1, MRPS24, RPS15P5, IMP3, NDUFS6, CCDC86, SIRT6, POC1A,
EIF5A, DDB2, HEBP1, RUVBL2, SOCS1, CLPP, FOXD1, SHISA8, ECSCR, TMEM250, RPS15, HAUS7, SYDE1, CTB-60B18.6, ATOX1, WDR5, PLEK2, SH3BP5L, GPS2, RAB11FIP5, TAX1BP3, MZT2B, DRAP1, HMGA1, CTU1,
NT5C, AL161905.1, MPDU1, EMD, RANGAP1, PSMD3, DNTTIP1, NICOL1, TSPAN4, BORCS6, MRPL4, PAXX, PFDN2, RECQL4, RNASEH2C, THAP4, POLR3H, TBC1D2, BCL2L12, HSPBP1, NTF6G, REEP4, TCOF1, MRPL23, SF3B5,
PGP, TRAF2, TOE1, GABBR2, MRPL12, STRA13, CSNK1G2, BASP1, KCNG1, TOMM34, LSM7, CIMIP2A, CNRIP1, PLEKHN1, THAP3, C19orf25, KRTAP4-16, TK1, TMEM89, ARHGDIA, HPCAL1, MXD3, DPM2, GPRIN1, GTSE1,
RPS19BP1, CLDN11, CCDC85B, EMC8, YKT6, SLX1A, APCDD1L, IER5, SLC39A13, ARL2, JPT1, EGFL7, PEAR1, TOMM40, MON1A, MYDGF, DAPK3, TNFRSF12A, GPATCH4, CATSPER1, MCM5, MCAT, KIF2C, MAP2K2, TOR4A,
UCK2, HGS, RALY, ADRB2, UBE2C, RP11-810D13.1, MGLL, PSMC3, NDUFAF8, CDCA8, SCN1B, ZNF408, IGFBP6, ADM5, EIF3G, HNRNPM, SNX18P26, AKT1S1, AF131216.1, ASF1B, SOX15, FARSA, TUBG1, NOSIP, SNRPF,
YBX3, METAP2, EIF2S2, ABHD17A, RPS26P11, FEN1, EBNA1BP2, MAP7D1, UBTD1, RRP1, LMNB2, CDC34, ATP5F1D, SLC2A4RG, FPGS, KPTN, PRMT1, PTGDR2, PPAN, RGS10, TLCD3A, ATP5MC1P4, RPL13AP20, KCNE5, NLE1,
IQCJ-SCHIP1, NSA2, MBD3, FOXF2, WDR77, FBXW5, CGB3, CTB-50L17.10, TUBB4B, GFER, BCAR3, OAF, NPM3, MSRA, RP11-174O3.3, ELOVL1, POP1, HMGB1P24, PTGES2, TIMM44, MEN1, RPS6KA4, KRT79, C1orf122, HOXB2
